# AEBP2 (AE binding protein 2)

Organism: Homo sapiens
Source: ChEA3 tissue library, heart
Content: genes co-expressed with the factor in samples of this tissue

Co-expressed genes (300):
RBM27, LARP1B, STYX, ZBTB44, KRIT1, VPS54, SNRNP48, SAV1, RBM26, TMEM106B, CCNT2, CNOT6L, PPP4R3A, EPC2, GPBP1, RP11-382A20.3, SMAD5, SUZ12, THUMPD1, XIAP, RSBN1, ARHGAP12, YIPF6, GCFC2, ICE2,
MSL2, NUFIP2, NAA30, RBPJ, AGFG1, USP8, RUFY3, ZNF770, ARL5A, ATF2, KBTBD2, FOXN2, ATL2, APPL1, ARFGEF1, PIK3CA, MRPL42, ZDHHC17, TMEM33, MARCHF6, MKLN1, ZNF12, PEX13, FCHO2, FBXO45,
EXOC5, MAP3K2, RAB33B, ZNF548, C9orf72, GUF1, ANGEL2, MTMR9, MAPK8, PRMT3, PDS5B, GPALPP1, ALG6, ZNF507, TRNT1, MICU3, AP5M1, SMC5, LMBR1, UFL1, ZMYM5, KRABD5, NAA16, FAM135A, UBE2D3,
PAN3, KLHDC10, KMT5B, ELF2, ZNF480, RBAK, PWWP2A, ZBTB10, CACUL1, YOD1, ARMC1, NBN, SLC25A40, ZNF615, TMED8, POLR2M, TOPORS, ZCCHC4, MRPS30, SEPSECS, ZNF451, ZFYVE16, FMR1, TCF4, TENT2,
ARID4B, SOCS4, CGGBP1, ZBTB6, SNX13, LIN7C, BMPR1A, CAPN7, MLH3, SP4, CWC22, TRMT13, BDP1, LRRC40, AHCTF1, STAM2, KIF3A, LATS1, PJA2, CBR4, DYRK1A, QRSL1, SUDS3, RNF168, AASDH,
CUL5, CCDC186, SEPTIN14, RNF19A, DNAJC21, MINDY2, GPATCH2, CEPT1, CD2AP, CENPC, BBIP1, ATG5, VEZF1, RRP15, QTMAN, MED17, PTAR1, MORC3, SLK, LRPPRC, VAPA, IPO7, PRP4K, SCYL3, SRBD1,
ZNF721, ZNF836, PHF20, UBXN7, TPP2, PDZD8, MTPAP, EEF1AKMT2, STXBP3, ATE1, NADK2, ITCH, KIAA1143, INTS2, CDKAL1, TLK1, DCAF10, SCAF11, IBTK, BLOC1S5, MANEA, PHC3, ZNF432, SEC24B, BTBD7,
KMT2E, NPHP3, TMEM170B, NAPG, PRPF39, MAN1A2, NAA35, ZNF623, SIRT1, SWT1, PPP1CC, CNOT7, GIGYF2, AFG1L, U2SURP, GNPDA2, NEK1, ARL15, CASD1, LIN54, ZNF518B, ARMC8, STK3, POLR1F, RCHY1,
DZIP3, C2orf69, FBXL3, LYSMD3, ZNF644, TOMM70, CEP43, ZNF542P, ZNF254, SMAD2, LIFR, TRAPPC8, USP45, ZBTB1, ARL14EP, MAP3K7, KLHL15, EXOC8, PIK3R4, COG5, WDR48, MTHFD2L, JMY, TENT4B, RNF138,
UBN2, ABHD17B, KIF16B, AGGF1, WASL, ABI2, RP11-437B10.1, DPP8, CLK4, ERGIC2, HOMER1, IKZF5, ICE1, ORC2, PDE12, PLEKHF2, SENP7, ESCO1, ZMYM1, YTHDC2, OTULIN, ZDHHC15, ZNF138, ATF7IP, BMPR2,
CLPX, UBE3A, BRD10, LRRC58, SETDB2, FNIP1, SPATA6, ZNF678, CLDND1, ATRX, OTUD4, ABHD13, FASTKD2, IPO8, ZNF33A, USP25, HOOK3, IREB2, TBC1D12, WDR5B, ING3, CCDC50, HYCC2, RANBP2, TRMT10B,
FNBP1L, PRELID3B, DDX59, ATG4C, MTRF1, ZNF207, NUP58, ZNF606, PLEKHA3, TCEANC2, KIAA1586, ZNF501, ERCC6L2, EMSY, FBXO28, THAP12, BAG5, TAF9B, MAP4K3, TNRC6A, ZRANB2, OXR1, RUFY2, CEP162, ETNK1
